# NUT1 (Nut1p)

Organism: Saccharomyces cerevisiae
Source: ChIP-Atlas target genes
Method: ChIP-seq peaks within 1 kb of the transcription start site, averaged over public experiments; at most 1,000 genes are listed

Genes ranked by mean peak score (744):
YLR162W, YLR161W, YLR159W, YLR156W, RRT15, HIS4, HHT2, HHF2, SNQ2, PDR5, YPR063C, ROX1, UTR5, MTC7, HYP2, ANP1, YDR524C-B, SNA2, RBA50, AGE1, YHR007C-A, SOD2, ERG11, VHR1, RGI2,
SRL1, ENV9, PCL1, SPO24, SSA1, ERD2, EFB1, HTB2, HTB1, HTA2, YKL096C-B, CWP2, GIC2, PGK1, ADP1, RPL36B, YGL007C-A, PMA1, FET3, AAC1, AFT1, YIR018C-A, HOG1, CCW12, YPR158C-C,
YPL257W-A, YOL103W-A, YML040W, YLR256W-A, YLR227W-A, YLR157C-A, YJR026W, YGR038C-A, YER137C-A, YDR365W-A, YDR261C-C, MRX19, LYS20, CLN2, BBP1, YKR041W, UTH1, YPR158W-A, YOR142W-A, YMR051C, YML045W-A, YGR161C-C, YER159C-A, YDR316W-A, YDR098C-A,
YBR012W-A, BTN2, YHR214C-C, YHR214C-B, YER160C, ALD6, YGR027W-A, ZPR1, YGR210C, YPR137C-A, YAR010C, YDR261C-D, HHT1, HHF1, YPL257W-B, YOL103W-B, YML039W, YLR159C-A, YLR157C-C, YLR157C-B, YLR156C-A, YLR154C-H, YJR027W, YER138C, YDR365W-B,
ESF1, YPR137C-B, YLR227W-B, YJR028W, YNL054W-A, YPR158C-D, YJR029W, YGR027W-B, PDR16, ELA1, HOR7, YPR158W-B, YML045W, YDR316W-B, FKS1, HAP4, YGR038C-B, CLN1, YDR098C-B, TKL2, TEF2, TEF1, SFG1, YDR262W, YER138W-A,
ADR1, YAR009C, PCL2, YNR077C, HXT3, GCD6, SDS23, OLE1, ERG25, TDH3, GTA1, IES6, GLY1, YMR050C, VPS71, SPO20, SOK2, TEC1, SPT8, ERG3, YGR161C-D, AMN1, YOR142W-B, TRM13, MDH2,
BNA1, CSI2, NDJ1, YBR012W-B, NDE1, LSM5, FTR1, YFL068W, YER190C-B, TIF4631, SNF11, IPT1, YGR146C-A, ECL1, TYE7, TRF5, TOS6, RPL18B, GLN1, YGR035W-A, YGR035C, CAX4, YHB1, PHO81, SCW10,
FKS3, UBI4, RUB1, RPS27A, ENT4, YLR108C, AHP1, SSA2, POM33, TIP1, HTA1, YNL054W-B, POR1, RPN4, NAT4, MOT3, PUT4, DIP5, YMR046C, YMR045C, YBL005W-B, YBL005W-A, CUP9, SMT3, SDH7,
GNP1, CIN1, KCC4, AGP1, KTI12, SSE1, CIT2, SRP40, PTR2, PYK2, TPO1, NOC4, ASN2, ASN1, SCW11, MSN2, CCS1, SED1, HCM1, BUD31, SPS4, YAH1, PSA1, CYT1, URA1,
SIM1, YML133C, YHR218W, YHL049C, YER189W, YBL111C, RSB1, NDL1, HAP1, ZEO1, SHR5, MDY2, FPT1, PRY2, HSP78, YOR342C, MIT1, SSA4, YNL284C-B, YNL284C-A, MSB2, ACO2, ACO1, HMG1, SLM4,
ECM33, PRE7, FUI1, MAM3, GPD2, GPD1, GAT1, FRS2, HSP42, GID8, GAT2, RPL15B, ISU1, GIP3, YER137C, BAT2, FRE4, SIS1, LST8, YOX1, TSA1, UTR2, YGR161W-C, RTS3, EXG1,
ERG5, YBL029W, YBL029C-A, HSC82, FAS1, GPM1, SKS1, RMI1, FES1, DSE2, MET17, SUR1, LCL1, GAS1, YHR173C, ENO2, ENO1, BUD9, YGR050C, FMP48, ISA1, CDC19, PIR3, PIR1, HSP104,
YAR1, HSP82, AQR1, YPT7, BAP2, RAD16, CYC8, YOR316C-A, FAA1, YRF1-8, YRF1-7, YRF1-6, YRF1-5, YRF1-3, YRF1-1, FAA4, COA6, HO, YPR202W, YFL064C, YOL155W-A, CWP1, ADH1, CRH1, FRE1,
CRR1, ICS2, MNN4, YJL077W-B, YJL077W-A, PRY3, NET1, ICS3, RPA14, HOM2, CPR1, APJ1, MNN1, OPT2, YCR024C-B, PMP1, PHD1, OYE3, DAP1, CDC42, MID2, HEM12, BAP3, VHR2, FBA1,
CLB1, YNL146W, AMK1, MFA2, GCN4, YHP1, PPN1, YLR410W-B, YLR410W-A, YGR161W-B, YGR161W-A, YFL002W-B, YFL002W-A, YDR210W-B, YCL020W, YCL019W, SDH9, RCF2, ARE2, MUP1, HXT1, YJR146W, RPS4A, HMS2, YRF1-2,
LOT5, TMA10, NMA1, YDR170W-A, QCR6, PHO4, YIH1, TAH1, PRM5, HIS5, GDH1, UBC9, UBC5, TGL2, YAP1, ERG6, YAP6, SWM1, RPI1, RHO3, MBF1, IRA2, BUD7, PTR3, CDC14,
SFK1, ASK1, YLR412C-A, INA1, YBR071W, PDR15, HSP26, YLL066W-B, MIM1, MDM38, LAG2, VOA1, AXL2, HXK2, MCM1, ARG80, ARA2, PMD1, SPG4, ILV2, YPP1, SNG1, NUP192, REC8, HAA1,
ARO5, TIM9, PDC1, AMD2, PHM7, YDR034C-D, YDR034C-C, CYC1, ANB1, COS4, YOR072W-B, SGO1, PEX25, CAR1, HSP150, LYS14, ICY1, CMC4, SPO73, ACA1, YOR192C-B, CTS1, AHA1, YJL047C-A, UBX6,
YHR054C, UBP9, CUP1-2, CUP1-1, DSE4, YDL009C, APC11, SUT2, SES1, ATG31, RSM26, RPS3, AIM25, YOP1, YLR462W, YEL075C, PHM8, ARB1, YPR148C, NCE102, DCD1, RHO5, YPL162C, WTM1, SVS1,
STP4, SIT4, SEC7, PPX1, LCB5, HSP60, YJR056C, CDC8, TOS3, PDS5, SGT2, LAC1, CAP1, ERG1, CIS3, TIM13, RNR4, PGM2, PGM1, YKU70, RIT1, COS5, MRP20, NUP2, YGL039W,
CYC3, CLN3, PTP3, LSM7, ASI1, PLB3, HTZ1, HSL1, APE1, BSC5, PCK1, ECM30, DIF1, CAR2, MSP1, CLB2, TRP1, GAL3, TDH2, YOL019W-A, TOS7, YMR206W, PFK2, CLB5, YHR219W,
YVC1, TCB1, SIS2, LYS9, LYS1, AIM29, MHF1, TRX1, RAD7, IDH2, YIL082W-A, YGR109W-B, YGR109W-A, YPR108W-A, YFL051C, FBP1, BUR6, STI1, BUB3, YOR268C, YJL028W, YJL027C, VPS53, THI4, HRK1,
FCF1, PPT1, GIR2, CTH1, YIL102C, URA10, PEX6, MDJ2, EGT2, NCE103, IDH1, TIM10, PYC1, GAC1, SKN1, MRPS35, EST3, SPO13, SCW4, COG2, MLH2, PHO23, YHR175W-A, CTR2, TAD2,
KAR2, TRM12, GIS4, URA2, YSY6, TOS1, MIG2, EXO5, DUR12, ILV5, YLR154C-G, TAR1, YDL007C-A, RPT2, GMC1, BLI1, TAL1, VPH2, URA4, SBA1, PMT7, KEX1, ARO8, YKL068W-A, MNT3,
YPL068C, YOR192C-C, YOL166W-A, UBC8, UBC6, UBC4, RML2, RGL1, NOT5, GCR1, YKT6, YBR196C-B, YBR196C-A, SSM4, PGI1, PEX1, MIA40, HOF1, GCN20, EMP24, EIS1, TAH11, SSC1, UBC12, UBC11,
SPT7, TCM62, COG8, THI21, CHO1, SPB1, RPL28, RPL27A, RDT1, SLU7, RPT6, PRE1, HKR1, CHO2, ALG13, YFR035C, CDC26, SRB4, PRO3, ASK10, CIN5, DUF1, YDR261W-A, YCR108C, RPA34,
PSH1, YGR174W-A, CBP4, NCA3, ASF1, MDJ1, HSP12, ATP1, CYR1, CTK2, YKL063C, YER152C, TYW3, PET122, OXA1, NAB3, MSN4, GUP2, ERV15, COA2, CIT1, RPA135, RPC17, YIL055C, YIL054W,
GPP1, YDL022C-A, TPI1, RSP5, DSE1, DIA3, CAB2, YPT1, TOS2, RPL3, PET54, MRS3, ATP25, ACT1, PAC1, MRPS8, AIM36, GRX3, IDI1, HOS3, SOD1, ADO1, ERV1, MIX23, CLU1,
ZRG8, YER034W, YDR261W-B, OST5, MTC3, EDC2, VMA3, RPL33B, DFR1, PUT7, YLR278C, MTR2, ASH1, MSH4, YFR057W, YDR222W, TPO4, SOP4, RPS22A, RPS14B, MOD5, ARP10, GPA1, YLR257W, MUD1,
PIL1, PAM16, MGA1, EFT2, EFT1, ATO3, RPS16A, RPL13B, BBC1, SAK1, SUN4, RPL9B, YAL065C, YAL064W-B, TDA8, FCY2, RRG1, RPS13, RPL36A
